Phenotype: resistance to chemicals: increased (ethanol)
Species: Candida albicans SC5314
Database: Candida Genome Database phenotype annotations
Parent terms: is a resistance to chemicals: increased

Genes whose perturbation gives this phenotype (1):
- RFX2 (Rfx2p): null, heterozygous diploid, classical genetics, heterozygous null mutant and reintegrant strains; resistance is intermediate between that of wild ty PMID:19252121; null, homozygous diploid, classical genetics PMID:19252121
